MEDICATION USE (ANTIMIGRAINE PREPARATIONS)
Homo sapiens, Enrichr library GWAS Catalog 2025

Set type: genes mapped to variants associated with a trait
Resource: https://www.ebi.ac.uk/gwas

Genes (9):
ASTN2, FGF6, LRP1, MEF2D, PHACTR1, PID1, PRDM16, SUGCT, TRPM8
